# positive regulation of membrane protein ectodomain proteolysis

Organism: Homo sapiens
Source: Gene Ontology annotations
Aspect: biological process
Evidence codes: IBA biological aspect of ancestor; IC inferred by curator; IDA direct assay; IGI genetic interaction; IMP mutant phenotype; ISS sequence or structural similarity

Any process that activates or increases the frequency, rate or extent of membrane protein ectodomain peptidolysis.

Genes annotated directly (15):
- ADAM8 (ADAM metallopeptidase domain 8): involved in, IDA PMID:15220135; IDA PMID:17548643; IBA
- ADAM9 (ADAM metallopeptidase domain 9): involved in, ISS PMID:8647900
- ADRA2A (adrenoceptor alpha 2A): involved in, IDA PMID:17655843
- APOE (apolipoprotein E): involved in, IDA PMID:15950758; IGI with APP (has input LDLR; occurs in brain microvascular endothelial cell; has input LRP1; occurs in brain microvascular endothelial cell) PMID:25015123
- APP (amyloid beta precursor protein): involved in, IDA (has input LDLR; occurs in brain microvascular endothelial cell; has input LRP1; occurs in brain microvascular endothelial cell) PMID:25015123; IGI with APOE (has input LDLR; occurs in brain microvascular endothelial cell; has input LRP1; occurs in brain microvascular endothelial cell) PMID:25015123
- FURIN (furin, paired basic amino acid cleaving enzyme): involved in, IC PMID:17010968
- IFNG (interferon gamma): involved in, IDA PMID:18373975
- IL1B (interleukin 1 beta): involved in, IDA PMID:18373975
- NRDC (nardilysin convertase): involved in, IDA (causally upstream of positive regulation of tumor necrosis factor-mediated signaling pathway) PMID:18355445
- PACSIN3 (protein kinase C and casein kinase substrate in neurons 3): involved in, IMP PMID:15280379
- SH3D19 (SH3 domain containing 19): involved in, IMP PMID:15280379
- SNX33 (sorting nexin 33): involved in, IDA (has input APP) PMID:18353773; IDA (has input PRNP) PMID:18419754
- SNX9 (sorting nexin 9): involved in, IDA PMID:18353773
- TNF (tumor necrosis factor): involved in, IDA PMID:18373975
- TNFRSF1B (TNF receptor superfamily member 1B): involved in, IMP PMID:22480688; IBA

Identifier: GO:0051044
Synonyms: up regulation of membrane protein ectodomain proteolysis; up-regulation of membrane protein ectodomain proteolysis; upregulation of membrane protein ectodomain proteolysis
Parent terms: is a positive regulation of protein catabolic process; is a positive regulation of proteolysis; is a regulation of membrane protein ectodomain proteolysis
Regulates: positively regulates membrane protein ectodomain proteolysis
